Organism: Homo sapiens
Source: Harmonizome dataset GeneRIF Biological Term Annotations
Set type: biological term
Association: gene-biological term associations from literature-supported statements describing functions of genes
Measurement: association by literature curation

Genes (7):
RPSA SAT1 STAT1 IGFBP3 IL32 IGF1 SAMHD1

Gene list: equine
